Organism: Mus musculus
Source: MSigDB 2026.2.Mm, Mammalian Phenotype Ontology

Members (5):
- Foxc1 (forkhead box C1)
- Pomgnt2 (protein O-linked mannose beta 1,4-N-acetylglucosaminyltransferase 2)
- Hspg2 (perlecan (heparan sulfate proteoglycan 2))
- B4gat1 (beta-1,4-glucuronyltransferase 1)
- Crppa (CDP-L-ribitol pyrophosphorylase A)

Set: MP_ABNORMAL_RADIAL_GLIAL_CELL_ENDFOOT_MORPHOLOGY
any structural anomaly of the tip of the elongated basal process that extends from the cell body of a radial glial cell through the entire cortical wall; the tip of the basal process, known as the basal endfoot, attaches to the pial basement membrane
Exact source: MP:0020390
